Organism: Homo sapiens
Source: Harmonizome dataset GO Molecular Function Annotations 2025
Set type: molecular function
Association: gene-molecular function associations from curated gene annotations
Measurement: association by literature curation

Genes (12):
- PRMT2 (protein arginine methyltransferase 2)
- PRMT9 (protein arginine methyltransferase 9)
- FBXO11 (F-box protein 11)
- PRMT5 (protein arginine methyltransferase 5)
- NDUFAF7 (NADH:ubiquinone oxidoreductase complex assembly factor 7)
- PRMT8 (protein arginine methyltransferase 8)
- PRMT1 (protein arginine methyltransferase 1)
- PRMT6 (protein arginine methyltransferase 6)
- PRMT7 (protein arginine methyltransferase 7)
- CARM1 (coactivator associated arginine methyltransferase 1)
- PRMT3 (protein arginine methyltransferase 3)
- METTL23 (methyltransferase 23, arginine)

Gene set: protein-arginine N-methyltransferase activity
Catalysis of the reaction: S-adenosyl-L-methionine + (protein)-arginine = S-adenosyl-L-homocysteine + (protein)-N-methyl-arginine. (Gene Ontology, GO_0016274)
Link: http://amigo.geneontology.org/amigo/term/GO:0016274
